# Charcot-Marie-Tooth disease axonal type 2S

Organism: Saccharomyces cerevisiae S288C
Source: Alliance of Genome Resources disease annotations
Evidence codes: IEA electronic annotation; ISS sequence or structural similarity

A Charcot-Marie-Tooth disease type 2 that has material basis in homozygous or compound heterozygous mutation in the IGHMBP2 gene on chromosome 11q13.

Associated genes (1):
- HCS1 (ATP-dependent 5'-3' DNA helicase HCS1): implicated via orthology, IEA based on IGHMBP2 (Hsa), Ighmbp2 (Mmu) | implicated, ISS based on IGHMBP2 (Hsa) PMID:36077311

Identifier: DOID:0110171
Synonyms: autosomal recessive axonal Charcot-Marie-Tooth type 2S; CHARCOT-MARIE-TOOTH DISEASE, AXONAL, AUTOSOMAL RECESSIVE, TYPE 2S; Charcot-Marie-Tooth disease type 2S; Charcot-Marie-Tooth neuropathy, type 2S; CMT2S
Parent terms: is a Charcot-Marie-Tooth disease type 2; is a autosomal recessive disease
